Nk Cd56Bright (id:468)
Homo sapiens, Enrichr library HuBMAP ASCT plus B augmented w RNAseq Coexpression

Set type: marker genes of a cell type
Resource: https://hubmapconsortium.github.io/ccf-asct-reporter/

Genes (98):
- CD2 (CD2 molecule)
- CD247 (CD247 molecule)
- CD3D (CD3 delta subunit of T-cell receptor complex)
- CD3E (CD3 epsilon subunit of T-cell receptor complex)
- CD5 (CD5 molecule)
- CD7 (CD7 molecule)
- CD8A (CD8 subunit alpha)
- CD8B (CD8 subunit beta)
- CXCR3 (C-X-C motif chemokine receptor 3)
- EOMES (eomesodermin)
- FASLG (Fas ligand)
- FGFBP2 (fibroblast growth factor binding protein 2)
- FTH1P22 (ferritin heavy chain 1 pseudogene 22)
- GNLY (granulysin)
- GPR171 (G protein-coupled receptor 171)
- GZMA (granzyme A)
- GZMB (granzyme B)
- GZMH (granzyme H)
- GZMK (granzyme K)
- GZMM (granzyme M)
- ICOS (inducible T cell costimulator)
- IFNG (interferon gamma)
- IGHV1OR15-1 (immunoglobulin heavy variable 1/OR15-1 (non-functional))
- IL2RB (interleukin 2 receptor subunit beta)
- KIR2DL1 (killer cell immunoglobulin like receptor, two Ig domains and long cytoplasmic tail 1)
- KIR2DL3 (killer cell immunoglobulin like receptor, two Ig domains and long cytoplasmic tail 3)
- KIR3DL1 (killer cell immunoglobulin like receptor, three Ig domains and long cytoplasmic tail 1)
- KIR3DL2 (killer cell immunoglobulin like receptor, three Ig domains and long cytoplasmic tail 2)
- KLRB1 (killer cell lectin like receptor B1)
- KLRC4-KLRK1 (KLRC4-KLRK1 readthrough)
- LCK (LCK proto-oncogene, Src family tyrosine kinase)
- NCR3 (natural cytotoxicity triggering receptor 3)
- NKG7 (natural killer cell granule protein 7)
- P2RY10 (P2Y receptor family member 10)
- PRF1 (perforin 1)
- SH2D1A (SH2 domain containing 1A)
- SIRPG (signal regulatory protein gamma)
- SKAP1 (src kinase associated phosphoprotein 1)
- SPTSSB (serine palmitoyltransferase small subunit B)
- TBX21 (T-box transcription factor 21)
- THEMIS (thymocyte selection associated)
- TIGIT (T cell immunoreceptor with Ig and ITIM domains)
- TRAT1 (T cell receptor associated transmembrane adaptor 1)
- TRAV1-2 (T cell receptor alpha variable 1-2)
- TRAV10 (T cell receptor alpha variable 10)
- TRAV12-1 (T cell receptor alpha variable 12-1)
- TRAV12-2 (T cell receptor alpha variable 12-2)
- TRAV12-3 (T cell receptor alpha variable 12-3)
- TRAV13-1 (T cell receptor alpha variable 13-1)
- TRAV13-2 (T cell receptor alpha variable 13-2)
- TRAV14DV4 (T cell receptor alpha variable 14/delta variable 4)
- TRAV16 (T cell receptor alpha variable 16)
- TRAV17 (T cell receptor alpha variable 17)
- TRAV19 (T cell receptor alpha variable 19)
- TRAV20 (T cell receptor alpha variable 20)
- TRAV21 (T cell receptor alpha variable 21)
- TRAV25 (T cell receptor alpha variable 25)
- TRAV26-1 (T cell receptor alpha variable 26-1)
- TRAV27 (T cell receptor alpha variable 27)
- TRAV29DV5 (T cell receptor alpha variable 29/delta variable 5)
- TRAV3 (T cell receptor alpha variable 3)
- TRAV38-2DV8 (T cell receptor alpha variable 38-2/delta variable 8)
- TRAV4 (T cell receptor alpha variable 4)
- TRAV5 (T cell receptor alpha variable 5)
- TRAV8-2 (T cell receptor alpha variable 8-2)
- TRAV8-6 (T cell receptor alpha variable 8-6)
- TRAV9-2 (T cell receptor alpha variable 9-2)
- TRBC1 (T cell receptor beta constant 1)
- TRBV10-3 (T cell receptor beta variable 10-3)
- TRBV14 (T cell receptor beta variable 14)
- TRBV15 (T cell receptor beta variable 15)
- TRBV18 (T cell receptor beta variable 18)
- TRBV19 (T cell receptor beta variable 19)
- TRBV2 (T cell receptor beta variable 2)
- TRBV20-1 (T cell receptor beta variable 20-1)
- TRBV27 (T cell receptor beta variable 27)
- TRBV29-1 (T cell receptor beta variable 29-1)
- TRBV3-1 (T cell receptor beta variable 3-1)
- TRBV4-1 (T cell receptor beta variable 4-1)
- TRBV4-2 (T cell receptor beta variable 4-2)
- TRBV5-1 (T cell receptor beta variable 5-1)
- TRBV5-6 (T cell receptor beta variable 5-6)
- TRBV6-1 (T cell receptor beta variable 6-1)
- TRBV6-2 (T cell receptor beta variable 6-2)
- TRBV6-5 (T cell receptor beta variable 6-5)
- TRBV7-2 (T cell receptor beta variable 7-2)
- TRBV7-6 (T cell receptor beta variable 7-6)
- TRBV7-8 (T cell receptor beta variable 7-8)
- TRBV7-9 (T cell receptor beta variable 7-9)
- TRBV9 (T cell receptor beta variable 9)
- TRDC (T cell receptor delta constant)
- TRDV1 (T cell receptor delta variable 1)
- TRGV10 (T cell receptor gamma variable 10 (non-functional))
- UBASH3A (ubiquitin associated and SH3 domain containing A)
- XCL1 (X-C motif chemokine ligand 1)
- XCL2 (X-C motif chemokine ligand 2)
- ZAP70 (zeta chain of T cell receptor associated protein kinase 70)
- ZNF683 (zinc finger protein 683)
